Gene set: SNU1197
Species: Homo sapiens
Database: Harmonizome dataset CCLE Cell Line Gene Mutation Profiles
Description: cell line derived from large_intestine (Cancer Cell Line Encyclopedia)
Set type: cell line
Association: gene-cell line associations by mutation of gene in cell line
Measurement: gene mutation by hybrid capture sequencing

Genes (96):
AAK1, ACACA, ADAM28, ADGRG4, AFF4, AKAP12, ALPK1, ALS2, APC, ATM, ATP10A, ATP13A5, AURKC, BAX, BCL9, BIRC2, BMP2K, BRIP1, CACNB2, CAMK1D, CEP43, CIC, CLTCL1, CSMD3, CTBP2,
CXCL12, DACH1, EIF4E, EPHA6, ETV1, FANCE, FBXW7, FGF1, GRIA3, GRK6, GUCY2C, HDAC2, HERC2, HIF1A, HIP1, HRAS, ILK, ITPR2, KAT6A, KAT6B, KCTD14, KDM5A, KIAA1549, KLK7, KRAS,
LATS2, LTK, MAF, MAP2K1, MAP3K14, MAPK14, MCM3AP, MCM3AP-AS1, MEF2A, MLKL, MLLT3, MTUS2, MYO3A, NCAM1, NEK3, NPR1, NR1H2, NUP210, PALB2, PAX3, PDCD11, PDK4, PGR, PHKG2, POU2AF1,
PRKCB, PRKDC, PTPRD, RECQL4, RIPK4, RPS6KA5, RPS6KC1, SIRT1, STK25, STK31, TGFBR2, TGS1, TMEM123, TOX3, TP53, TP63, TPM3, TRIP11, TTN, VEGFC, VRK3
